Organism: Homo sapiens
Source: ChEA3, ARCHS4 co-expression library
Content: the 300 genes whose expression follows the factor's most closely across public RNA-seq samples

Co-expressed genes (300):
MTND4LP16, CCND3P2, MLLT11, GNG2, TUBA1A, EIF1B, MTCO3P16, NACC1, UPF1, U2AF2, GANAB, GSTA4, AKT1, HNRNPL, EIF4G1, MTND4LP11, TRIM36, HNRNPUL1, BLTP2, TRAF7, TMEM202, PRKCSH, INTS1, HDLBP, FAM120A,
FNBP1L, INPPL1, PRRC2A, WSB1, MINK1, NREP, HDGF, FSD1L, NELFB, TRIM28, OR2E1P, SOX11, MYO1C, STMN1, TAOK2, CSRNP3, ACTN4, MYH9, SLCO5A1, MLEC, CCDC90B, NFE2L1, KMO, BAG6, CDC42BPB,
CRMP1, MGAT4B, CLUH, DNM2, MRM3P2, GCN1, UBTF, CENPB, PBX2, GNB2, PPP6R1, SSBP2, CAPNS1, TLN1, ATAT1, BEX4, SRP9, MARCHF6, ARF3, SCRIB, SUPT6H, PIEZO1, PCNX3, LASP1, UBE2D1,
NOP9, EEF2, PRPF19, FLII, ATXN7L3, ZC3H7B, P4HB, SNRNP70, CCRL2, HIF1AP1, MOGS, CHMP1B, NDST1, SELENOK, LMNB2, LARP1, CXCL3, BCL2A1, RAB1B, ERGIC1, TAGLN3, EIF3B, TMEM259, PLCB3, PTPA,
CNOT12, PPP1R9B, ACIN1, SP1, LAMTOR3, TUBB2B, CAPN1, DAZAP1, KIF1C, NOVA1, ZBTB7B, RRBP1, RFX3, MTND3P16, GIPC1, SMARCD2, FZD3, INF2, MAZ, SLC27A4, RUFY3, BTBD2, CXCL8, ZNF382, SRRM2,
VARS1, PRR12, CSNK1G2, SLC2A6, HNRNPAB, LRRC59, TUBB3, TMSB15A, PKN1, DVL1, SERPINB2, RCC2, RAD23B, PLXNB2, SEPTIN9, PKIA, GABARAPL2, ANXA11, NUCB1, ZC2HC1A, TBC1D9B, SMG5, KPNB1, ATP6V1G1, ATP1A1,
RO60, ANKRD46, GATAD2A, CPSF1, ZNF512B, MPRIP, INCENP, SART1, AP3D1, GTF3C1, STRN4, EIF3C, FLNA, PXN, DPYSL5, PCDHB16, CHMP5, ANKRD52, IRAK1, KDM5C, TTLL12, SCAF1, HNRNPUL2-BSCL2, RPL23AP10, SBF1,
ST8SIA2, ISY1-RAB43, TNFAIP8, ACTN1, CALR, NRIP3, TKT, PFN2, ZNF292, SLC39A7, YWHAQ, MAGEA7P, SLC4A2, ERF, TTC3, NIBAN2, GNB1, TUBBP8, MAP2, HIRA, ARFGAP1, BTF3L4, SKP1, PCDHB2, CIC,
ITPR3, TNF, LRRC49, MTA2, TMEM35A, BCL9L, MOB4, RPS6KA4, WDR1, ATAD3A, EPM2AIP1, DNAJB9, SSRP1, MYBBP1A, CRTAP, SRP14, ADORA2A, NPLOC4, PRPF8, FXYD6, CIZ1, ARHGDIA, TNIP3, ZNF598, PRKACA,
SEC16A, RXRA, CAPN15, MAP2K2, CARM1, ZDHHC7, GET1, TNFAIP6, MFN2, MRPL42, INA, DDX42, CAD, PSMD3, MTND4P29, UBE2V2, ABL1, CREM, TMEM169, ADAM15, CXADR, MAPK10, TCEAL7, VBP1, BEX2,
CANT1, SND1, SLC2A4RG, IL36G, SOX4, GNAI2, STK11, FBXL19, IL1B, MARK2, LRP10, SH3GLB2, RPL12, ZDHHC5, PLCG1, HNRNPUL2, LZTS2, SH3GL1, MTA1, CORO1B, ACOD1, PPP1R12C, PGAP6, RGS17, SKI,
GSK3A, FUS, NCLN, REPIN1, TLK2P1, KIAA2013, MPLKIP, ESYT2, ZDHHC15, TLE5, YBX1, EIF5A, PTPN23, DCAF15, SAMTOR, HSDL1, KLF16, TSG101, DYNLT1, TACC3, SELENON, PAK3, DCC, HDAC2, GLYR1

Transcription factor: THAP2 (THAP domain containing 2)
